Organism: Homo sapiens
Source: ChEA3 tissue library, other lower GI
Content: genes co-expressed with the factor in samples of this tissue

Co-expressed genes (300):
RPA2P2, RP11-734E19.1, RP11-589M4.2, RP11-114F3.5, OR11H3P, OR52B4, RNF6P1, RP11-60E8.4, OR56A4, CD274, OR8H2, RAD1P1, KRTAP9-3, BX072566.1, MTCO1P48, OR11H1, OR8J3, PRAMEF31P, RP6-22P16.1, RP11-87N3.6, CTB-60B18.22, RP11-18B16.1, STS, ADH5P4, DIRC1,
GIMAP3P, TAS1R2, OR7M1P, KPRP, RP11-279E1.1, PRAMEF17, RP11-652G5.1, CENPIP1, ART2P, UBE2D3P3, AC010878.3, CUL4B, SPATA31A3, KRTAP10-3, RPS3AP40, TFAP2C, RAB23, MTND1P14, OR2V2, RP11-1217F2.17, PRAMEF33, MTND2P4, OR4K2, OR8K1, PRAMEF30P,
SSX19P, OR4K1, KB-1907C4.2, OR51F3P, CTC-499B15.1, DEFB128, OR9K2, OR11G2, SSX9P, TRIM51CP, RP11-665E10.1, KRT33B, AC016753.1, RP11-100G15.7, CTD-2525I3.8, PDCD1LG2, RP11-1365D11.1, CLIC4, OR5T3, OR5I1, FAM24A, PLPPR4, RP13-150K15.1, GS1-164F24.1, GSC2,
OR52N3P, SPMAP2L, AC012065.5, AC069257.6, KRTAP19-6, CYLC1, RP11-638O6.1, OR4C49P, FAM47B, OR13C9, RP4-555N2.4, RP11-598P20.3, NID1, PPM1AP1, CST9L, OR4C6, OR1E2, OR11H12, SYT11, UBQLN2, ITGAV, ANTXR1, CEP57L1P1, CTD-2165H16.3, RP11-144A16.3,
PWWP3B, OR1L3, RPS3AP53, RP11-81H14.3, BDKRB2, RP11-90H3.2, KCNA10, KRTAP10-4, LRCH2, MTND3P22, RP11-77P16.3, RP11-1K3.1, SPATA31A1, OTULINL, AC105402.3, LYARP1, RP11-363I22.3, PDC, TCHHL1, MINAR1, SNRPGP15, MTCYBP11, OR2M1P, RP11-38C17.1, OR7E136P,
SUB1P3, IL9RP2, OR2L3, RP11-397D21.1, TNPO1P2, RFPL3, XPOT, OR11L1, TSLIG3A, PDE7B, MBTPS2, GZMOP, TRBV26OR9-2, SGCB, RP11-241F15.10, CIR1P3, OR4A15, FAM171B, MTCO2P7, OR51F1, GARIN5B, SNAI2, MBNL2, AJAP1, RPL23AP45,
RP11-339B21.8, MTCYBP10, PTGES3P4, AC126544.4, KYNUP3, SUMO1P3, SPACA5, HAUS6P3, DIPK1A, SEC63, LOX, PXK, IGHV2OR16-5, RP11-111F5.2, ACTG1P13, LPCAT2, RP11-346K17.3, RP11-540B6.3, CIAO2AP2, SLAIN2, AC090954.5, RNASE13, TRIML1, RP11-366M4.14, RP11-475I24.1,
IGKV3D-7, CTD-3074O7.7, GDF1, RP11-316E14.2, RP11-621H8.2, PHTF2, TEAD1, SEMA5A, RP11-804F13.2, DYRK3, RNF182, NIPAL2, NT5E, RP11-109N23.5, RP1-273P12.1, B4GALNT1, EDA2R, PCDHGA2, PCDHGA11, NTF4, AC005776.1, CCDC85A, AKR1B10P2, VN1R87P, VGLL3,
L1CAM, RBBP8P1, MOSPD1, MTND4LP14, RP11-410L14.1, MORF4L2, ALDH1L2, TFAMP1, SLC2A10, PCDHA3, OR4A47, RP11-290I21.2, FNDC3A, AC004899.3, UBASH3B, RP11-433A19.2, JAZF1, PCDHGA7, NAP1L5, IGHVII-74-1, RHOT1P2, OR8S21P, ABITRAMP1, ELK2AP, GLIS1,
RP3-418A9.3, RP11-390G14.1, TMEM263, RP11-380I10.2, RP11-777F6.3, TAF9B, SLC25A36P1, LCE1E, IRX2, SNX6P1, MTATP6P11, ZNF92P2, ELOVL4, PCDH19, ILF2P2, CH17-128G5.1, RSL24D1P11, OR10AE1P, SERINC3, CNBD1, OR2J3, NR2F2, MTCO2P27, WNT5A, OR2S1P,
QPCT, MTMR2, UBLCP1, MMGT1, RPL5P16, PCDHGA4, NPY5R, SOCS5, PRELID3BP6, SPIRE1, POLR2KP1, GSK3B, LCE1B, FBXL7, GPR137B, FOXJ2, TRIM51JP, YAP1P1, RRM2B, RECK, GJA1, NDUFAF4P3, ZKSCAN8, RIMOC1, RP11-307O1.1,
AC087350.1, FGF2, MTND3P9, MZT1P2, MED6P1, RP1-199H16.6, RP11-748L13.2, IKBIP, OSTM1, CGB2, RP11-420K14.2, PCDHGA3, SMIM17, MTCO3P39, RPL12P47, TRAV34, KRT34, ELOVL5, SNTB1, QKI, PCDHGB5, ZNF449, DCSTAMP, SETP20, FKTN

Transcription factor: EVX2 (even-skipped homeobox 2)
